# regulation of dendritic cell differentiation

Organism: Homo sapiens
Source: Gene Ontology annotations
Aspect: biological process
Evidence codes: IC inferred by curator; IEA electronic annotation; IMP mutant phenotype; ISS sequence or structural similarity

Any process that modulates the frequency, rate or extent of dendritic cell differentiation.

Genes annotated directly (4):
- CEBPB (CCAAT enhancer binding protein beta): involved in, IEA
- HLA-B (major histocompatibility complex, class I, B): involved in, IMP PMID:20008523
- LILRB2 (leukocyte immunoglobulin like receptor B2): involved in, IC PMID:20008523
- MIR223 (microRNA 223): involved in, ISS (occurs in bone marrow)

Further genes annotated to more specific terms (9):
- AGER (advanced glycosylation end-product specific receptor)
- CLEC12A (C-type lectin domain family 12 member A)
- FCGR2B (Fc gamma receptor IIb)
- HLA-G (major histocompatibility complex, class I, G)
- HMGB1 (high mobility group box 1)
- LGALS9 (galectin 9)
- LILRB1 (leukocyte immunoglobulin like receptor B1)
- TMEM176A (transmembrane protein 176A)
- TMEM176B (transmembrane protein 176B)

Identifier: GO:2001198
Parent terms: is a regulation of leukocyte differentiation
Regulates: regulates dendritic cell differentiation
Child terms with annotated genes: negative regulation of dendritic cell differentiation (6); positive regulation of dendritic cell differentiation (3)
